# abnormal phagocyte morphology

Organism: Mus musculus
Source: Mouse Genome Informatics, Mammalian Phenotype annotations of single-gene genotypes
Further genes annotated only to more specific terms: 1018

any structural anomaly of cells capable of ingesting particulate matter via phagocytosis

Genes whose perturbation gives this phenotype (2):
- Tlr4 (toll-like receptor 4): Tlr4<Lps-d>/Tlr4<Lps-d> PMID:17767165
- Il18bp (interleukin 18 binding protein): Il18bp<tm1.1(KOMP)Vlcg>/Il18bp<tm1.1(KOMP)Vlcg> PMID:29295842

Identifier: MP:0008251
Synonyms: abnormal phagocytic cell morphology
Parent terms: is a abnormal myeloid leukocyte morphology
Child terms with annotated genes: abnormal neutrophil morphology (508); abnormal mononuclear phagocyte morphology (696)
